microRNA set: negative regulation of chemokine (C-C motif) ligand 5 production (GO:0071650)
Species: Homo sapiens
Database: miEAA, GO Annotations indirect mature

microRNAs (60):
hsa-miR-4483, hsa-miR-363-5p, hsa-miR-106a-5p, hsa-miR-4744, hsa-miR-6769a-3p, hsa-miR-6766-5p, hsa-miR-1251-5p, hsa-miR-3184-5p, hsa-miR-6741-5p, hsa-miR-3165, hsa-miR-4708-5p, hsa-miR-3943, hsa-miR-20a-5p, hsa-miR-503-3p, hsa-miR-1262, hsa-miR-502-5p, hsa-miR-1293, hsa-miR-1245a, hsa-miR-4701-3p, hsa-miR-1287-3p, hsa-miR-4323, hsa-miR-7847-3p, hsa-miR-141-5p, hsa-miR-6851-5p, hsa-miR-4259,
hsa-miR-6736-5p, hsa-miR-203b-5p, hsa-miR-6739-5p, hsa-miR-6880-5p, hsa-miR-8071, hsa-miR-143-3p, hsa-miR-19a-3p, hsa-miR-125a-3p, hsa-miR-3689d, hsa-miR-4509, hsa-miR-140-5p, hsa-miR-6777-3p, hsa-miR-6088, hsa-miR-5684, hsa-miR-2355-5p, hsa-miR-3153, hsa-miR-6783-5p, hsa-miR-876-3p, hsa-miR-4286, hsa-let-7c-5p, hsa-miR-98-5p, hsa-miR-4770, hsa-miR-6731-3p, hsa-miR-4536-5p, hsa-miR-6745,
hsa-miR-6756-5p, hsa-miR-323a-5p, hsa-miR-615-3p, hsa-miR-4460, hsa-miR-194-5p, hsa-miR-423-5p, hsa-miR-6733-5p, hsa-miR-6718-5p, hsa-miR-17-5p, hsa-miR-34a-5p
